Organism: Homo sapiens
Source: miEAA, MNDR precursor

microRNAs (12):
- hsa-mir-509-1
- hsa-mir-663a
- hsa-mir-124-2
- hsa-mir-451a
- hsa-mir-124-3
- hsa-mir-1972-1
- hsa-mir-486-1
- hsa-mir-151a
- hsa-mir-664a
- hsa-mir-371a
- hsa-mir-1184-1
- hsa-mir-203a

microRNA set: Myelodysplastic Syndromes
